# obsolete duplicated anatomical axis

Organism: Xenopus laevis
Source: Xenbase phenotype annotations

Genes whose perturbation gives this phenotype (9):
- ctnnb1.L (catenin beta 1 L homeolog): mRNA injection PMID:16936074
- ctnnb1.S (catenin beta 1 S homeolog): mRNA injection PMID:16936074
- hhex.L (hematopoietically expressed homeobox L homeolog): mRNA injection PMID:16936074
- hhex.S (hematopoietically expressed homeobox S homeolog): mRNA injection PMID:16936074
- wnt1.L (Wnt family member 1 L homeolog): mRNA injection PMID:2673541
- wnt3.L (Wnt family member 3 L homeolog): mRNA injection PMID:34107975
- wnt3.S (Wnt family member 3 S homeolog): mRNA injection PMID:34107975
- wnt8a.L (Wnt family member 8A L homeolog): mRNA injection PMID:34107975; mRNA injection PMID:25775405
- wnt8a.S (Wnt family member 8A S homeolog): mRNA injection PMID:34107975; mRNA injection PMID:25775405

Identifier: XPO:0115823
